increased cell population proliferation in adipose tissue
Xenopus tropicalis, Xenbase phenotype annotations

An increased occurrence of cell population proliferation in adipose tissue.

Identifier: XPO:0135516

Genes whose perturbation gives this phenotype (2):
- rb1 (retinoblastoma 1): CRISPR PMID:27739525
- rbl1 (retinoblastoma-like 1): CRISPR PMID:27739525
